Organism: Rattus norvegicus
Source: miEAA, GO Annotations indirect mature

microRNAs (1):
- rno-miR-181a-5p

microRNA set: AMPA glutamate receptor activity (GO:0004971)
